Organism: Drosophila melanogaster
Source: Alliance of Genome Resources disease annotations
Further genes annotated only to more specific terms: 514
Evidence codes: IEA electronic annotation

Associated genes (9):
- Alg3 (ALG3, alpha-1,3- mannosyltransferase): implicated, CEA (Alg3<tid2>|P{UAS-Ras85D.V12}unspecified) PMID:29870719
- Alg9 (ALG9, alpha-1,2-mannosyltransferase): implicated, CEA (PBac{PB}Alg9<c02021>|P{UAS-Ras85D.V12}unspecified) PMID:29870719
- dlg1 (discs large 1): implicated, CEA (dlg1<A40.2>) PMID:29870719
- Egfr (Epidermal growth factor receptor): implicated via orthology, IEA based on Erbb2 (Rno)
- Ras85D (Ras oncogene at 85D): implicated, CEA (PBac{PB}Alg9<c02021>|P{UAS-Ras85D.V12}unspecified) PMID:29870719; CEA (Alg3<tid2>|P{UAS-Ras85D.V12}unspecified) PMID:29870719
- scrib (scribble): implicated, CEA (scrib<1>) PMID:29870719
- St1 (Sulfotransferase 1): implicated via orthology, IEA based on SULT1A1 (Hsa)
- St3 (Sulfotransferase 3): implicated via orthology, IEA based on SULT1A1 (Hsa)
- wts (warts): implicated, CEA (wts<e26-1>) PMID:29870719

Disease: benign neoplasm
A disease of cellular proliferation that results in abnormal growths in the body which lack the ability to metastasize.
Identifier: DOID:0060072
Synonyms: benign neoplasms
Parent terms: is a disease of cellular proliferation
Child terms with annotated genes: cell type benign neoplasm (414); organ system benign neoplasm (302); hamartoma (24)
